Disease: autosomal recessive nonsyndromic deafness 68
Species: Mus musculus
Database: Alliance of Genome Resources disease annotations
Description: An autosomal recessive nonsyndromic deafness that has material basis in mutation in the S1PR2 gene on chromosome 19p13.
Identifier: DOID:0110519
Synonyms: autosomal recessive deafness 68; AUTOSOMAL RECESSIVE NONSYNDROMIC HEARING LOSS 68; DFNB68; S1PR2-RELATED CONDITION
Parent terms: is a autosomal recessive nonsyndromic deafness
Evidence codes: IEA electronic annotation; TAS traceable author statement

Associated genes (1):
- S1pr2 (sphingosine-1-phosphate receptor 2): implicated via orthology, IEA based on S1PR2 (Hsa) | implicated, TAS (S1pr2<stdf>) PMID:27383011; TAS (S1pr2<tm1Ajml>) PMID:26805784
